Transcription factor: Etv2 (ets variant 2)
Species: Mus musculus
Database: TransmiR v3, ChIP-seq

Level 1: binding at a predicted promoter (129):
- mmu-let-7a-2
- mmu-mir-100
- mmu-mir-101c
- mmu-mir-10a
- mmu-mir-12180
- mmu-mir-12186
- mmu-mir-12187
- mmu-mir-12188
- mmu-mir-12191
- mmu-mir-12192
- mmu-mir-12193
- mmu-mir-12197
- mmu-mir-12201
- mmu-mir-12202
- mmu-mir-12206
- mmu-mir-125b-1
- mmu-mir-126a
- mmu-mir-128-1
- mmu-mir-132
- mmu-mir-138-2
- mmu-mir-139
- mmu-mir-143
- mmu-mir-145a
- mmu-mir-146b
- mmu-mir-15b
- mmu-mir-16-2
- mmu-mir-187
- mmu-mir-188
- mmu-mir-1902
- mmu-mir-1903
- mmu-mir-1907
- mmu-mir-1941
- mmu-mir-1942
- mmu-mir-1945
- mmu-mir-1946b
- mmu-mir-1947
- mmu-mir-1958
- mmu-mir-1970b
- mmu-mir-1970c
- mmu-mir-199a-2
- mmu-mir-204
- mmu-mir-212
- mmu-mir-214
- mmu-mir-219a-1
- mmu-mir-21a
- mmu-mir-21c
- mmu-mir-23a
- mmu-mir-23b
- mmu-mir-24-1
- mmu-mir-24-2
- mmu-mir-27a
- mmu-mir-27b
- mmu-mir-3058
- mmu-mir-3063
- mmu-mir-3083b
- mmu-mir-3102
- mmu-mir-32
- mmu-mir-33
- mmu-mir-340
- mmu-mir-3569
- mmu-mir-362
- mmu-mir-484
- mmu-mir-497b
- mmu-mir-500
- mmu-mir-501
- mmu-mir-5098
- mmu-mir-5100
- mmu-mir-5103
- mmu-mir-5104b
- mmu-mir-5106
- mmu-mir-5119
- mmu-mir-5128
- mmu-mir-5129
- mmu-mir-5135
- mmu-mir-5136
- mmu-mir-532
- mmu-mir-5615-1
- mmu-mir-5615-2
- mmu-mir-5618
- mmu-mir-5619
- mmu-mir-5620
- mmu-mir-5621
- mmu-mir-5627
- mmu-mir-5709
- mmu-mir-6236
- mmu-mir-6361
- mmu-mir-6374
- mmu-mir-6539
- mmu-mir-6769b
- mmu-mir-688
- mmu-mir-6899
- mmu-mir-6908
- mmu-mir-6912
- mmu-mir-6921
- mmu-mir-6922
- mmu-mir-6926
- mmu-mir-6927
- mmu-mir-6939
- mmu-mir-6940
- mmu-mir-6953
- mmu-mir-6976
- mmu-mir-6987
- mmu-mir-6993
- mmu-mir-701
- mmu-mir-7022
- mmu-mir-7040
- mmu-mir-7048
- mmu-mir-7053
- mmu-mir-7054
- mmu-mir-7060
- mmu-mir-7081
- mmu-mir-7088
- mmu-mir-7089
- mmu-mir-7093
- mmu-mir-7118
- mmu-mir-718
- mmu-mir-7237
- mmu-mir-762
- mmu-mir-7658
- mmu-mir-7661
- mmu-mir-7665
- mmu-mir-7671
- mmu-mir-7687
- mmu-mir-8091
- mmu-mir-8107
- mmu-mir-8111
- mmu-mir-8115
- mmu-mir-8120
- mmu-mir-92b

Level 2: binding at a promoter supported by high-throughput data (277):
mmu-let-7a-1, mmu-let-7d, mmu-let-7e, mmu-let-7f-1, mmu-let-7f-2, mmu-let-7i, mmu-mir-101b, mmu-mir-103-1, mmu-mir-103-2, mmu-mir-106b, mmu-mir-1191a, mmu-mir-1192, mmu-mir-1249, mmu-mir-125a, mmu-mir-1291, mmu-mir-1306, mmu-mir-130a, mmu-mir-140, mmu-mir-148b, mmu-mir-151, mmu-mir-152, mmu-mir-155, mmu-mir-15a, mmu-mir-16-1, mmu-mir-1839,
mmu-mir-1843b, mmu-mir-186, mmu-mir-1893, mmu-mir-1894, mmu-mir-1896, mmu-mir-1898, mmu-mir-1927, mmu-mir-1929, mmu-mir-1930, mmu-mir-1931, mmu-mir-1933, mmu-mir-1934, mmu-mir-1938, mmu-mir-193a, mmu-mir-1948, mmu-mir-1950, mmu-mir-1951, mmu-mir-1956, mmu-mir-1957a, mmu-mir-1960, mmu-mir-1967, mmu-mir-1982, mmu-mir-199a-1, mmu-mir-1b, mmu-mir-207,
mmu-mir-219b, mmu-mir-219c, mmu-mir-22, mmu-mir-25, mmu-mir-26a-2, mmu-mir-26b, mmu-mir-2861, mmu-mir-28a, mmu-mir-3057, mmu-mir-3060, mmu-mir-3061, mmu-mir-3064, mmu-mir-3066, mmu-mir-3068, mmu-mir-3069, mmu-mir-3076, mmu-mir-3077, mmu-mir-3082, mmu-mir-3084-1, mmu-mir-3084-2, mmu-mir-3092, mmu-mir-3094, mmu-mir-3097, mmu-mir-3098, mmu-mir-30c-1,
mmu-mir-30d, mmu-mir-30e, mmu-mir-3101, mmu-mir-3103, mmu-mir-3112, mmu-mir-3113, mmu-mir-320, mmu-mir-339, mmu-mir-3473a, mmu-mir-3473d, mmu-mir-3473e, mmu-mir-3473f, mmu-mir-3473g, mmu-mir-3474, mmu-mir-34b, mmu-mir-34c, mmu-mir-3535, mmu-mir-3572, mmu-mir-361, mmu-mir-3618, mmu-mir-3960, mmu-mir-3971, mmu-mir-423, mmu-mir-491, mmu-mir-5046,
mmu-mir-505, mmu-mir-5113, mmu-mir-5116, mmu-mir-5125, mmu-mir-5131, mmu-mir-5132, mmu-mir-546, mmu-mir-5622, mmu-mir-5623, mmu-mir-574, mmu-mir-6345, mmu-mir-6371, mmu-mir-6391, mmu-mir-6399, mmu-mir-6400, mmu-mir-6407, mmu-mir-6516, mmu-mir-6541, mmu-mir-664, mmu-mir-671, mmu-mir-686, mmu-mir-6897, mmu-mir-6898, mmu-mir-6900, mmu-mir-6902,
mmu-mir-6907, mmu-mir-6909, mmu-mir-6910, mmu-mir-6911, mmu-mir-6913, mmu-mir-6914, mmu-mir-6915, mmu-mir-6916, mmu-mir-692-1, mmu-mir-6920, mmu-mir-6925, mmu-mir-6928, mmu-mir-6929, mmu-mir-693, mmu-mir-6930, mmu-mir-6931, mmu-mir-6932, mmu-mir-6933, mmu-mir-6934, mmu-mir-6935, mmu-mir-6936, mmu-mir-6942, mmu-mir-6943, mmu-mir-6946, mmu-mir-6947,
mmu-mir-6948, mmu-mir-6949, mmu-mir-6951, mmu-mir-6952, mmu-mir-6954, mmu-mir-6955, mmu-mir-6958, mmu-mir-6959, mmu-mir-6960, mmu-mir-6963, mmu-mir-6964, mmu-mir-6966, mmu-mir-6967-2, mmu-mir-6968, mmu-mir-6970, mmu-mir-6971, mmu-mir-6975, mmu-mir-6977, mmu-mir-6979, mmu-mir-6984, mmu-mir-6986, mmu-mir-6988, mmu-mir-6992, mmu-mir-6994, mmu-mir-6997,
mmu-mir-6998, mmu-mir-7000, mmu-mir-7002, mmu-mir-7006, mmu-mir-7008, mmu-mir-7009, mmu-mir-7012, mmu-mir-7013, mmu-mir-7015, mmu-mir-7019, mmu-mir-702, mmu-mir-7020, mmu-mir-7021, mmu-mir-7024, mmu-mir-7026, mmu-mir-7027, mmu-mir-7029, mmu-mir-7031, mmu-mir-7033, mmu-mir-7034, mmu-mir-7036a, mmu-mir-7036b, mmu-mir-7037, mmu-mir-7038, mmu-mir-7039,
mmu-mir-7042, mmu-mir-7045, mmu-mir-7046, mmu-mir-705, mmu-mir-7050, mmu-mir-7051, mmu-mir-7052, mmu-mir-7058, mmu-mir-7061, mmu-mir-7063, mmu-mir-7064, mmu-mir-7065, mmu-mir-7067, mmu-mir-7068, mmu-mir-7069, mmu-mir-707, mmu-mir-7070, mmu-mir-7071, mmu-mir-7073, mmu-mir-7074, mmu-mir-7075, mmu-mir-7079, mmu-mir-7082, mmu-mir-7084, mmu-mir-7087,
mmu-mir-709, mmu-mir-7092, mmu-mir-7116, mmu-mir-719, mmu-mir-721, mmu-mir-7219, mmu-mir-7225, mmu-mir-7231, mmu-mir-7235, mmu-mir-744, mmu-mir-760, mmu-mir-761, mmu-mir-763, mmu-mir-7646, mmu-mir-7647, mmu-mir-7648, mmu-mir-7651, mmu-mir-7652, mmu-mir-7654, mmu-mir-7655, mmu-mir-7657, mmu-mir-7659, mmu-mir-7663, mmu-mir-7664, mmu-mir-7666,
mmu-mir-7667, mmu-mir-7669, mmu-mir-7670, mmu-mir-7672, mmu-mir-7673, mmu-mir-7674, mmu-mir-7675, mmu-mir-7677, mmu-mir-7682, mmu-mir-7a-1, mmu-mir-8092, mmu-mir-8093, mmu-mir-8094, mmu-mir-8097, mmu-mir-8098, mmu-mir-8101, mmu-mir-8102, mmu-mir-8104, mmu-mir-8106, mmu-mir-8112, mmu-mir-8118, mmu-mir-872, mmu-mir-877, mmu-mir-93, mmu-mir-9769,
mmu-mir-98, mmu-mir-99b
